Gene list: CST4
Species: Homo sapiens
Database: Enrichr library BioPlex 2017
Set type: proteins that physically interact with the named protein or belong to its complex
Resource: http://bioplex.hms.harvard.edu/

Genes (30):
CST1 MTHFD2L HBM ZNF491 NPB RCAN2 CCRL2 UCP2 SNX27 FTH1 SNRPF RHOBTB1 APLF PLEKHG6 KCNG4 ACTR3 POLL FRMD1 UBTD2 B3GALNT1 SLC25A10 TNFRSF19 GIMAP1 UQCRQ TSFM
GTF2B DDX31 GKN1 KIR2DS2 EPSTI1
